regulation of cellular protein metabolic process (GO:0032268)
Caenorhabditis elegans, WormEnrichr library Coexpression Predicted GO Biological Process 2018

Set type: genes predicted for the term from their co-expression with genes already linked to it

Genes (200):
Y54E2A.4 ubr-1 top-3B chc-1 rga-3 tag-151 xpf-1 dis-3 ttc-7 rha-2 mut-7 gcn-1 prde-1 atl-1 vps-35 znfx-1 smg-3 ears-1 let-711 smg-1 toe-1 ubr-5 mel-28 ints-1 pms-2
ego-1 mlst-8 cars-1 npp-9 tpp-2 hsp-90 sec-16A.1 ssl-1 K12D12.5 trr-1 csr-1 psme-4 nrde-2 pole-1 ama-1 sqv-6 farl-11 rme-8 elpc-1 met-2 fbf-2 spd-5 cand-1 uso-1 tra-2
hpo-29 npp-6 ocrl-1 parg-1 rpn-2 acly-2 nos-1 apc-1 vps-18 cra-1 parn-1 atm-1 nmy-2 lars-1 plk-2 prp-8 hcp-2 cdc-48.2 dog-1 M04F3.5 gpa-16 pold-1 pezo-1 luc-7L3 hcp-1
F52C6.3 rrf-3 qars-1 taf-6.2 cmtr-1 R06F6.8 fln-1 eel-1 Y53C12B.1 smgl-2 prmt-5 hrde-1 cua-1 smc-4 dna-2 wrn-1 pigk-1 mre-11 vars-1 rod-1 sart-3 tat-5 dhc-1 rpn-1 rtel-1
trpp-8 iars-1 klp-19 cogc-4 F44E7.4 skih-2 marc-6 Y57A10A.31 eat-3 ints-2 gmps-1 clk-2 gop-1 tftc-1 vps-54 tbc-9 disl-2 let-363 Y48C3A.20 npp-15 sdha-2 apc-17 Y54E10A.11 T05H10.1 pifk-1A
imb-3 msh-5 ego-2 cpsf-1 ppw-1 mut-14 K02F3.12 scc-3 pad-1 him-6 cul-3 rde-12 F25G6.9 gex-3 tbcd-1 gcn-2 polq-1 F26F2.7 aak-1 npp-10 ced-7 zyg-8 zyg-9 him-1 htp-3
agef-1 let-765 qns-1 npp-21 K10C3.5 nsun-2 R05D3.12 xpc-1 msh-6 vps-11 letm-1 rbd-1 catp-6 sep-1 hecd-1 aspm-1 dcr-1 npp-3 scc-2 lpd-3 phka-1 F55F10.1 par-4 rde-1 egl-45
mars-1 daf-2 prg-1 xpd-1 tars-1 depd-5 vps-16 vps-13D sel-2 nol-6 sec-31 tat-3 coh-4 lin-13 uba-2 F46F11.1 cogc-1 npp-14 ddb-1 alkb-8 Y45F10D.7 iars-2 smgl-1 hsp-1 mrp-7
